Organism: Mus musculus (genes given as human orthologs)
Source: ChEA3, literature ChIP-seq library
Content: genes bound by the factor in one published ChIP-seq study

Putative targets (1300):
ZCWPW1, TMC8, CLN3, LMX1B, PRDM16, IRX1, TUBB3, TLX3, TAF1D, METTL5, NTF3, GTPBP3, AKAP10, DDX21, RPS23, PDE8A, UBE2D3, SIX3, BACE2, PDGFRA, KCNC3, WT1, TLNRD1, ARHGEF4, ATP6V0D1,
SRSF10, PRKCSH, GDF3, FOXE1, GAS2L1, ENOPH1, CCT4, ABLIM2, PCNA, FDPS, HS3ST3B1, SET, NDUFS7, ITPKB, HOXA10, KLF15, B3GNT2, NFXL1, WDR12, CRIP1, HOXD10, COL4A6, BCAT2, TRIM28, TEAD2,
SH2D4B, DCPS, ZFP36, CLIC4, ACADM, DARS2, CD82, FANCI, TGFB2, ZBTB41, USP1, DAZAP1, YWHAG, MSX2, TADA2A, ZMIZ1, DECR1, PIGL, PIM1, ZFAND6, EIF4A1, PDGFC, HUWE1, ZSWIM1, PAX7,
DEPDC7, PYM1, MAP1LC3B, H3C6, LAMB1, MKRN2, NR5A1, H4C12, INO80, RPL36A, QRICH1, ARL4A, PAX2, SKOR1, CRB3, PAICS, H2BC15, ASB16, CEP63, AQP5, IMPACT, FABP5, ABCB8, MRPS10, ALX3,
APOBR, SLC38A2, DIDO1, KLF2, DPYSL4, HIVEP1, RERG, DHPS, MLLT3, SULF2, XKR9, RPS11, CLPTM1, CDT1, RPL37, TSEN54, SEMA3F, CHEK1, F12, SNAI1, SELENOK, UCP2, SIAH2, PTGES3, NEUROG1,
TRMT2A, HOXC10, MVD, NUDT16, UNC5D, ACTG1, GABARAP, AVP, NKX2-5, NPAS2, WEE1, VAT1, PLPP3, SFXN4, RPS5, P2RX2, G3BP1, NUTF2, ASCL2, AP1M1, TOB2, UFC1, HNRNPL, INTS10, GATA2,
PHOX2B, LRAT, PRKCH, LASP1, HSPA4, PRDM6, KCNS3, ITPK1, FOXG1, NPTX1, CPEB1, PTGER4, H4C8, GDNF, FBXW4, CMTM4, RPL7L1, CACNB1, MOB3A, KCTD8, SURF1, ULK1, NPY, PPP1R15B, ST6GAL1,
DGCR6, POLR1E, UNC13D, MREG, FOXB1, RCBTB1, SPCS2, IL6ST, FBXW2, RNF25, BLCAP, PPP1R14B, RTN1, H2AC8, MFSD2A, HOXD13, PRPF4, CCDC83, SLC28A3, LBX1, LSR, TSEN34, SHE, NPTN, LHX8,
C12orf57, RAD51AP1, FTH1, HSD17B11, LMX1A, RABIF, EBI3, MSX1, SLC39A10, DDX39A, EPRS1, CDC42EP5, GGA2, POLG, ZBTB22, HOXA9, MEF2D, USP16, LRRC2, MYC, G6PC3, PRKX, LZTS2, METTL4, RLBP1,
GSC, TPD52, GATA6, FGF12, FEZF2, RPL17, NOTCH1, TBX15, SIX2, TAGLN2, AIRE, ANP32B, ALX1, CASP6, TUBB2B, FOXC2, ICMT, LATS2, COX7B, WNT4, SOX2, DCAF8, STYXL2, TBC1D10B, LRRC34,
ZWILCH, SLC1A5, MAST1, VPS52, RPL4, NEUROD1, ETF1, TXNIP, MUS81, RELL2, HLX, RCC2, NKX1-2, B3GNT7, POLR1A, ATP2A3, ATF4, ONECUT2, HMGN2, MSH6, TMC7, MLLT10, CD2BP2, AGRP, SLC25A4,
TRIM59, SF1, ARTN, NRP2, MEST, PTGR3, CNNM4, SLC25A23, CDKL3, COL18A1, TUBA1B, SLC2A3, RPSA, EIF3J, RPL27A, NABP1, H4C11, RDH10, HELLS, TTYH2, CSDE1, KLHL28, BHLHE23, PAX9, KCTD15,
FEV, NCAPD2, CTCF, SLC4A1AP, JAM2, WNT1, LEF1, SUMF2, TDH, TP53, PTH1R, LAPTM4A, MCM10, EMILIN3, SHH, FEM1C, EPB41L1, MASP2, UBXN4, THAP8, WDR72, ECH1, PRDX1, ATAD5, SLC39A13,
PCDHA12, TBX1, GFRA1, CDC20, PPP1R10, ACOT11, AKAP12, IFIT2, INSIG1, SYTL2, LHX2, AGBL5, HAS3, EIF5B, KCNQ1, HOXB4, SNUPN, DBX1, TENT4A, VIM, OPA3, H2BP2, RHOF, BUD31, PIP4P1,
TRH, EEF2K, MMP16, SMU1, TPM4, MYO3B, HOXC9, RPL19, ABHD14A, CCT6A, FEM1A, ANKRD6, CHMP2A, PRODH, ZFP62, ITGA5, PA2G4, PRCC, NAT14, DYRK3, PRKD3, SCN2B, NANP, WDR77, DLK1,
PPCS, MPHOSPH9, ITPKA, HOXA13, ETV1, EGR3, EMX2, GJA1, CENPQ, SP3, CDK11B, PIGZ, MARS2, EXT1, EFNB2, HOXA4, EAPP, BLVRB, SOX12, DUOX2, RFC1, AIFM1, SCUBE3, BHLHE41, MRPS18B,
CAPRIN1, SFXN3, NKX6-2, KLHL2, NDEL1, SLC4A2, OTX1, ACER1, BIRC5, BCAT1, TUBB4B, POU4F3, RUSC2, WRAP73, KLF5, NID2, COL14A1, IFITM2, CDK4, ZFAND2A, EBF2, TMCO1, JUN, TCF3, ORC5,
ZFP42, VGLL2, RPS15A, CDKN2C, CDCA7, ABL1, VAX1, IQCE, SRGAP2, COQ4, MCM2, GSX1, NR2E1, CXXC4, NEUROG2, ADIPOR2, TMEM59L, ROBO2, B4GALT3, PITX2, NAB2, NR4A2, NBR1, TSG101, HELZ,
C1QL4, KBTBD4, TUBA1A, EGLN2, RASL11B, H1-3, VASP, EFNB3, GPBP1, PRR14, PPM1H, METTL3, HOXB6, HYOU1, MTF2, PDE5A, CHMP3, FUBP3, CNN3, PRKAB1, SYNJ2, NSMCE2, PPIA, RPP38, TBX2,
RASGRP2, RPL15, CYB5A, BCL11A, SLC22A4, RALB, FIGN, OTX2, DLX3, NSDHL, RABGGTB, SHC3, BOLA1, CRLF1, HNRNPU, FIZ1, IRX2, UPB1, KTI12, IFITM5, OGT, SOX17, RPS25, GNL3L, TTLL4,
ABHD14B, PRLHR, KDSR, PTF1A, CRLF3, PTMA, PMP22, ANKRD13A, DLL4, PCDH10, ZC3HAV1L, FJX1, TLCD1, KAT14, COQ7, DST, TENM4, H4C6, CASZ1, PITX1, BCL2L11, ME2, NEMF, PDLIM5, RAX,
FOXA1, CASKIN2, ARL8A, IRX3, UBA52, RPL22, SIX1, HMGN5, CCDC93, CYP26A1, KIF21B, ZDHHC5, TRUB2, LDHA, STOML1, IGF2, PKN3, MT1A, TAF6, SPRY2, MGRN1, RPL7, BST2, CBX2, ARHGDIA,
PKM, ECT2, TOR2A, BMPER, COL6A1, TNFRSF11A, TMEM50A, APOC1, RPS9, NUAK2, GSE1, RPL13A, SPON1, CCND2, ZCCHC7, PIPOX, S100A14, PAX6, PNRC2, LDLR, PRKG2, PSTK, MCL1, DHH, ARHGAP35,
EIF2S2, RPS8, MED1, HAND2, HSPA9, NADK, FGFR3, MMUT, CCND1, TBC1D17, PRDX6, RAB8B, HOXC12, ONECUT3, RACK1, PPP2R1A, TCEA1, AURKB, AHCY, ZSCAN21, LDHB, SOX1, SORCS2, IER2, FTSJ3,
TBX3, RGS11, ZBTB5, HNRNPF, KCNJ14, SSTR1, CNOT9, FOS, APBB2, GRIA3, EBF3, TSLIG1, HNRNPA1, ZBTB7B, TBC1D7, SLC25A39, NFIB, CRMP1, GBX1, ZNRD2, POU3F3, DLX1, EN2, EVX2, TMEM81,
RPL12, KAT2B, LHX1, OLFML2A, PCMTD1, THRA, PCDH7, ARHGAP1, ATP5F1E, ESRP2, PIP5K1B, SHF, GADD45G, XPNPEP1, FZD2, USP22, MTG1, SESN3, MICU2, USF2, KLF6, RRM1, MTCH2, KCNK13, RNF4,
HAT1, MBD3, H2AC4, NKX2-3, BCKDHA, DMRT2, DNMT3B, GIT2, METAP1, RTN4RL2, RUNX1, TSSC4, TLE1, LITAF, HEXIM1, RCE1, RPL41, UHRF1, CREBZF, GSTT2, VPS37B, FOXD4, FOXA3, TBKBP1, NR1I4,
RELN, PCDHGA12, LHX6, GRHL2, TOPORS, MKRN1, DUOXA1, TXNDC9, TMC6, WNT7B, PRUNE1, IRX5, EXOSC10, RNF125, MSN, MEIS1, GPX1, ZEB2, PDE1A, CTNNAL1, PCDHGA10, FLRT2, LIMD2, LACTB2, FOXL2,
ALX4, ESX1, CDKN2A, PES1, MKX, GLI1, PCDH17, ACKR3, DLX5, NSUN6, ARL5B, UBE2B, ALDH3A2, SSR2, DUOX1, RAP1B, HEY2, NRBF2, SP9, OLIG2, MESD, RPL27, PGLS, ARID3A, CD55,
PRKG1, CCR10, EXOSC5, ARHGAP22, PDGFA, TAL1, MAGIX, SLC25A25, PRLR, PROX1, RIGI, ITPR3, ACP6, SH2B1, SEC14L2, SRD5A3, SNURF, GAPDH, JADE2, RIPK3, MYO5C, SUOX, HOXC13, SOX18, NTN1,
GTF2A1, STX3, FGF8, RPS20, CTH, CIRBP, HOXA5, TBX20, PIGM, TOMM7, GJB3, COBL, SHOX2, SLIT2, DPPA5, EIF5A, PTCD3, TRIM24, PSMC5, PEX12, CRABP1, LHX5, NOSIP, RPS18, MPDU1,
SETD6, ELAVL2, NEFL, NOTCH4, MYBL2, SETD5, PCSK2, ACTB, DCTN4, POFUT4, TGFB1, ARPC5L, SLC10A4, LENG8, FOXF2, NOP56, EN1, H4C1, FOXE3, TBL1X, SSBP1, TRAF7, ID2, PAX1, IGFALS,
SH3GL2, LNPEP, CSTF3, RALGDS, FBXO27, SOX3, YOD1, ARID1A, HNRNPDL, SOX9, PTRH2, DKKL1, BLOC1S5, SMG7, RNF207, TANK, RAPGEF6, MT2A, FOSL2, STRAP, MAPT, MLLT6, ANLN, CDH11, COL2A1,
RPL8, H1-1, DDX59, SPNS1, PHYH, NCOR1, INSM1, CDC73, ABTB2, HAND1, HOXA1, LMO4, NUCLEOLIN, NR2F2, ATAD3A, DCAF12, GLB1, POU4F1, COQ3, SPSB1, COPG2, OFD1, INHBB, PDE4DIP, RBBP5,
UBAP1, USP44, NMT2, H3C10, ZIC1, NDUFB7, ANKFY1, YWHAQ, VGF, PHC1, ELAC1, IFRD2, DUSP28, HAS2, TOMM22, PLEC, NAGK, CFAP52, MYCL, TCF21, ATOX1, TBX4, GATA4, PEX5, GALK1,
YWHAZ, SLC18A3, CALR, DIO3, ZNRF2, SLC35G1, NNAT, CXCR4, SF3B3, CDK5, SEZ6, UBB, UXT, MATR3, NFATC4, GAD2, DRGX, IQSEC3, RNF167, RGMA, WNT11, KCNC4, HIPK2, HSP90AB1, HSPA8,
AGO1, BCLAF1, DOCK8, CAMK1D, SPINT2, PCDH8, KATNAL1, GTF2I, MCPH1, DPPA4, H2BC11, SF3B1, CCNA2, CLPP, HOXB3, HELT, SLC25A11, PHF12, H2BC14, ALG8, H2BC8, HMGA1, MYB, MIF, MSH4,
PTBP1, ONECUT1, SRRT, PLEKHG3, USP2, PICK1, HBP1, ITGA8, CDR2, GCC2, SLC5A1, NR2F1, PODXL, NXPH4, HOXC8, CNBP, ACTR1B, NASP, AJUBA, ST6GALNAC2, FZD1, JAZF1, PKP1, IGFBP2, MEPCE,
RPL5, ASB8, UVRAG, HSPBAP1, PPP1R14A, CRIPTO, ZMYND11, TCEAL9, NDUFS4, RPL3, CPT1B, TSHZ1, RPL18A, LARGE1, NOL8, SERPINE2, TMED10, H1-5, RPL7A, SLC17A7, EOMES, FBXO15, FZD5, MARK4, TACSTD2,
PTOV1, DACT2, MRPL1, AP2B1, DISP2, PTEN, ISLR2, ERI1, DYNC1H1, DSN1, TRIM27, RIOK2, HOXD3, OLIG1, HOXA11, RFX4, H3C8, SMS, VPS13A, CBX7, SLC44A1, PEPD, MYL11, BMF, LAP3,
MYCBP, NFATC1, KLF4, TRAPPC4, GPA33, PNPLA6, PCBP1, MED22, DMRT3, HOXD12, ADH5, NME5, NKX2-2, AGK, KCTD7, H4C9, CRELD1, TCEAL8, SYVN1, RBBP4, MNT, WNT6, MTHFSD, CRTAP, H1-2,
RIF1, ISL2, EMX1, ANAPC13, RGS2, TMEM39A, MPHOSPH10, SP8, EVA1A, MEGF9, ALG3, GPRC5A, SLC32A1, GABARAPL2, STMN2, RBM14, RCN1, MMP15, KL, BRWD1, KCNJ3, PLCB3, IGF2BP1, KDM2B, PLXNB1,
DPYSL5, NPM1, KDM5B, PPP4R3B, MYNN, KIRREL2, OSR2, FKBP2, PAX3, FLT1, AQP11, POU5F1, SLC6A7, PALB2, TSPAN9, CBX8, VKORC1L1, ADAMTS18, CENPL, HES3, CCNE2, DLL1, CNOT8, ZCRB1, DLX4,
PTPRJ, CITED2, DKK1, DCTD, H3C4, SRSF1, KLF9, NFIA, RPL38, KLF3, CFL1, SLC5A5, NUF2, PFKFB2, CRBN, CHCHD2, CENPP, COL8A2, EVX1, TCEA2, NKX6-1, AKT1S1, COCH, SIX6, LEMD1,
PLK3, RNF208, UBAP2, CERS2, NANOS3, H2AC15, EFNA1, NPTXR, APOE, ANP32A, POU3F2, H3C1, SREBF1, SLC36A4, ENO1, HOXA2, DMTN, EIF4A2, CDK16, LSM12, RPL21, GPC1, BBS9, CSPG5, WNT3,
IGFBP5, FHOD3, SLC3A2, SIM1, CLSTN1, TRIM25, P2RX7, THUMPD1, MRPL10, LBX2, TBL1XR1, PRPH, H3C2, TMEM132E, KIF5C, CSTL1, CHST8, LRRC43, ADAT1, RBM39, ELOB, ASIC2, ATP10D, CXCL12, RPGR,
STMN1, H4C14, GOT1L1, CEBPA, PYCARD, PPP4C, BANP, ZFP69, GNB2, ELOVL6, ADAM23, ACTRT3, YWHAH, TRIM7, LUC7L2, SNRPN, SQLE, HERC4, HOXB5, ORAI3, NPR3, KDM6B, MYCN, LRRC1, GTF2F1,
GPR19, ADM, CDH8, COPS6, CHCHD4, EXD1, ZFP36L1, ETS2, BCL6B, GNG12, ETFRF1, FUBP1, PPP2R5B, MBOAT7, ZBTB45, BMP2, NKX2-1, LEPROT, TGIF1, SIM2, CCDC106, BCL3, VEGFC, ARHGDIG, PWWP2B,
NPRL2, PLEKHH3, ALDOA, IFITM1, ANXA9, SATB2, MCEE, ICA1, PDE10A, GNAL, ASNS, NIN, UTF1, CCNB1, EMP3, METTL16, FBXL19, STAT6, ILF3, THUMPD3, RGS20, SMCR8, PANX2, CTBP2, ODAD1,
HOXD11, GPR4, NEFM, COPG1, CLK1, DMRTA2, NKX3-2, SLC15A3, TIMM9, PICALM, BDNF, GFRA4, SCAMP4, COL4A5, REEP3, THBS1, TCN2, RNF13, GNAO1, SOX15, ANAPC5, AEBP2, H4C4, H3C11, HNRNPA2B1,
PRRX1, RMI1, TBX18, RPL10, DMBX1, ZIC4, RELL1, DTL, FN1, RSRC1, ATP5MF, RAB31, NAT10, EFNA5, BBS1, GBX2, EBF1, BARHL2, SPP1, DLGAP3, DGKA, JARID2, PNPLA2, UCK2, HNF1B,
DNMT3L, BARX1, SGK1, FANCG, ZIC3, MAFB, C1QTNF7, PDXDC1, ZBTB37, JUNB, CAVIN3, TOP3A, ABCG4, CDK12, OSR1, TOMM20, MYBL1, MIDN, FOXC1, RASL10A, SPIB, TULP2, LHX9, SUPT7L, MED4

Experiment (factor, PMID, method, cell type, species): KLF4 19030024 CHIPCHIP MESC MOUSE
